Organism: Homo sapiens
Source: Harmonizome dataset DISEASES Text-mining Gene-Disease Association Evidence Scores 2025
Set type: disease
Association: gene-disease associations from automated text-mining of biomedical literature
Measurement: association by text-mining

Genes (58):
- IL13 (interleukin 13)
- IL10 (interleukin 10)
- IL5 (interleukin 5)
- IL4 (interleukin 4)
- MAGEH1 (MAGE family member H1)
- IL9 (interleukin 9)
- IFNG (interferon gamma)
- CD4 (CD4 molecule)
- SLC7A1 (solute carrier family 7 member 1)
- PSAPL1 (prosaposin like 1)
- PRSS16 (serine protease 16)
- TNF (tumor necrosis factor)
- DDX23 (DEAD-box helicase 23)
- KCNMA1 (potassium calcium-activated channel subfamily M alpha 1)
- CRISP1 (cysteine rich secretory protein 1)
- MUC5AC (mucin 5AC, oligomeric mucus/gel-forming)
- ITLN2 (intelectin 2)
- GPSM1 (G protein signaling modulator 1)
- TGFB1 (transforming growth factor beta 1)
- TSLP (thymic stromal lymphopoietin)
- CRISP2 (cysteine rich secretory protein 2)
- UNC50 (unc-50 inner nuclear membrane RNA binding protein)
- IL6 (interleukin 6)
- IL17A (interleukin 17A)
- IL22 (interleukin 22)
- NDUFA12 (NADH:ubiquinone oxidoreductase subunit A12)
- C22orf39 (chromosome 22 open reading frame 39)
- RETNLB (resistin like beta)
- ALB (albumin)
- CTRB2 (chymotrypsinogen B2)
- IL33 (interleukin 33)
- CTRB1 (chymotrypsinogen B1)
- CRISP3 (cysteine rich secretory protein 3)
- TBL1X (transducin beta like 1 X-linked)
- FOXP3 (forkhead box P3)
- PSAP (prosaposin)
- STAT6 (signal transducer and activator of transcription 6)
- IL27RA (interleukin 27 receptor subunit alpha)
- CST4 (cystatin S)
- CRP (C-reactive protein)
- INHA (inhibin subunit alpha)
- GPSM2 (G protein signaling modulator 2)
- TAS2R7 (taste 2 receptor member 7)
- DHFR2 (dihydrofolate reductase 2)
- MUC2 (mucin 2, oligomeric mucus/gel-forming)
- CD8A (CD8 subunit alpha)
- IL13RA2 (interleukin 13 receptor subunit alpha 2)
- TXNRD3 (thioredoxin reductase 3)
- RIC3 (RIC3 acetylcholine receptor chaperone)
- ZGLP1 (zinc finger GATA like protein 1)
- IL18 (interleukin 18)
- CTRL (chymotrypsin like)
- BAZ1B (bromodomain adjacent to zinc finger domain 1B)
- MRPL3 (mitochondrial ribosomal protein L3)
- NOD2 (nucleotide binding oligomerization domain containing 2)
- SPIN3 (spindlin family member 3)
- SLC44A1 (solute carrier family 44 member 1)
- TPI1 (triosephosphate isomerase 1)

Set: Trichuriasis
A parasitic helminthiasis infectious disease that involves parasitic infection located_in intestine in humans, has_material_basis_in Trichuris trichiura, which is transmitted_by ingestion of food contaminated with egg-carrying soil. The infection has_symptom abdominal pain, has_symptom diarrhea, has_symptom rectal prolapse and has_symptom growth retardation. (Human Disease Ontology, DOID_1252)
